Gene list: n-methyl-d-aspartate selective glutamate receptor activity
Species: Homo sapiens
Database: Harmonizome dataset GO Molecular Function Annotations
Description: An ionotropic glutamate receptor activity that exhibits slow gating by glutamate, acts by opening a nonselective cation channel, and can be activated by L-aspartate. (Gene Ontology, GO_0004972)
Link: http://amigo.geneontology.org/amigo/term/GO:0004972
Set type: molecular function
Association: gene-molecular function associations from curated gene annotations
Measurement: association by literature curation

Genes (8):
- GRIN1 (glutamate ionotropic receptor NMDA type subunit 1)
- GRIN2A (glutamate ionotropic receptor NMDA type subunit 2A)
- GRIN2B (glutamate ionotropic receptor NMDA type subunit 2B)
- GRIN2C (glutamate ionotropic receptor NMDA type subunit 2C)
- GRIN2D (glutamate ionotropic receptor NMDA type subunit 2D)
- GRIN3A (glutamate ionotropic receptor NMDA type subunit 3A)
- GRIN3B (glutamate ionotropic receptor NMDA type subunit 3B)
- PTK2B (protein tyrosine kinase 2 beta)
